Organism: Mus musculus
Source: Gene Ontology annotations
Aspect: biological process
Evidence codes: ISO sequence orthology

Genes annotated directly (1):
- Tmprss4 (transmembrane protease, serine 4): acts upstream of or within, ISO PMID:29529050

GO term: negative regulation of growth rate
Any process that reduces the rate of growth of all or part of an organism.
Identifier: GO:0045967
Synonyms: down regulation of growth rate; down-regulation of growth rate; downregulation of growth rate
Parent terms: is a regulation of growth rate; is a negative regulation of growth
